Gene set: ligand-gated calcium channel activity
Species: Homo sapiens
Database: Harmonizome dataset GO Molecular Function Annotations 2025
Link: http://amigo.geneontology.org/amigo/term/GO:0099604
Set type: molecular function
Association: gene-molecular function associations from curated gene annotations
Measurement: association by literature curation

Genes (19):
P2RX4, GRIK1, RYR1, TRPM8, MCOLN1, GRIN2B, TRPA1, TRPV1, RYR3, RYR2, ITPR1, GRIN2A, ITPR3, GPRIN1, GRIA3, GRIN2D, GRIA1, TRPM2, P2RX1
